negative regulation of calcium ion transmembrane transport
Rattus norvegicus, Gene Ontology annotations

Any process that stops, prevents or reduces the frequency, rate or extent of calcium ion transmembrane transport.

Identifier: GO:1903170
Synonyms: down regulation of calcium ion membrane transport; down regulation of calcium ion transmembrane transport; down regulation of transmembrane calcium transport; down-regulation of calcium ion membrane transport; down-regulation of calcium ion transmembrane transport; down-regulation of transmembrane calcium transport
Parent terms: is a negative regulation of calcium ion transport; is a regulation of calcium ion transmembrane transport; is a negative regulation of cation transmembrane transport
Regulates: negatively regulates calcium ion transmembrane transport
Child terms with annotated genes: negative regulation of calcium ion transport into cytosol (4); negative regulation of release of sequestered calcium ion into cytosol (11); negative regulation of calcium import into the mitochondrion (4); negative regulation of calcium ion transmembrane transporter activity (7); negative regulation of calcium ion transmembrane transport via high voltage-gated calcium channel (5); negative regulation of calcium ion export across plasma membrane (5); negative regulation of calcium ion import across plasma membrane (4)
Aspect: biological process
Evidence codes: IDA direct assay; IEA electronic annotation; IMP mutant phenotype; ISO sequence orthology

Genes annotated directly (6):
- Atp1a2 (ATPase Na+/K+ transporting subunit alpha 2): involved in, IMP (occurs in cardiac muscle cell) PMID:17442282
- Ahr (aryl hydrocarbon receptor): involved in, IDA PMID:12193573
- Mir499a (microRNA 499a): involved in, ISO
- Ptger3 (prostaglandin E receptor 3): involved in, IMP PMID:10670413
- Cbarp (CACN subunit beta associated regulatory protein): involved in, IEA; ISO
- Zfas1 (ZNFX1 antisense RNA 1): acts upstream of or within, ISO

Further genes annotated to more specific terms (34):
- Vdac1 (voltage-dependent anion channel 1)
- Gsto1 (glutathione S-transferase omega 1)
- Mir208a (microRNA 208a)
- Ywhae (tyrosine 3-monooxygenase/tryptophan 5-monooxygenase activation protein, epsilon)
- Mir208b (microRNA 208b)
- Bin1 (bridging integrator 1)
- Calm2 (calmodulin 2)
- Prkce (protein kinase C, epsilon)
- Ubqln1 (ubiquilin 1)
- Ntsr1 (neurotensin receptor 1)
- Cav1 (caveolin 1)
- Epo (erythropoietin)
- Sln (sarcolipin)
- Akt1 (AKT serine/threonine kinase 1)
- Tgfb1 (transforming growth factor, beta 1)
- Fbxo11 (F-box protein 11)
- Mir200c (microRNA 200c)
- Pln (phospholamban)
- Trdn (triadin)
- Fmr1 (fragile X messenger ribonucleoprotein 1)
- Ubr3 (ubiquitin protein ligase E3 component n-recognin 3)
- Calm1 (calmodulin 1)
- Mcub (mitochondrial calcium uniporter dominant negative subunit beta)
- Tgfb2 (transforming growth factor, beta 2)
- Bcl2 (BCL2, apoptosis regulator)
- Calm3 (calmodulin 3)
- Sestd1 (SEC14 and spectrin domain containing 1)
- Calca (calcitonin-related polypeptide alpha)
- Fcrl5 (Fc receptor-like 5)
- Ucp2 (uncoupling protein 2)
- Rem1 (RRAD and GEM like GTPase 1)
- Mir1a-1 (microRNA 1a-1)
- Fkbp1b (FKBP prolyl isomerase 1B)
- Tmbim6 (transmembrane BAX inhibitor motif containing 6)
